Organism: Rattus norvegicus
Source: Gene Ontology annotations
Aspect: biological process
Evidence codes: IEA electronic annotation; ISO sequence orthology

Genes annotated directly (7):
- Krt17 (keratin 17): involved in, IEA; ISO
- Foxn1 (forkhead box N1): involved in, IEA; ISO
- Tnf (tumor necrosis factor): involved in, ISO
- Numa1 (nuclear mitotic apparatus protein 1): involved in, IEA; ISO
- Tradd (TNFRSF1A-associated via death domain): involved in, ISO
- Hpse (heparanase): involved in, ISO
- Fst (follistatin): acts upstream of or within, ISO

Further genes annotated to more specific terms (5):
Gal, Msx2, Tgfb2, Wnt10b, Wnt5a

GO term: positive regulation of hair follicle development
Any process that activates or increases the frequency, rate or extent of hair follicle development.
Identifier: GO:0051798
Synonyms: up regulation of hair follicle development; up-regulation of hair follicle development; upregulation of hair follicle development
Parent terms: is a positive regulation of developmental process; is a positive regulation of multicellular organismal process; is a regulation of hair follicle development
Regulates: positively regulates hair follicle development
Child terms with annotated genes: positive regulation of hair follicle maturation (5)
